Disease: ossification of the posterior longitudinal ligament of spine
Species: Homo sapiens
Database: Alliance of Genome Resources disease annotations
Description: A connective tissue disease characterized by ectopic ossification of the posterior longitudinal spinal ligament resulting in spinal cord compression, myelopathy and hyperreflexia.
Identifier: DOID:0060887
Synonyms: OPLL
Parent terms: is a Ossification of Posterior Longitudinal Ligament
Evidence codes: IAGP association of genotype and phenotype; IEA electronic annotation

Associated genes (2):
- BMP4 (bone morphogenetic protein 4): implicated, IAGP PMID:21034624
- ENPP1 (ectonucleotide pyrophosphatase/phosphodiesterase 1): implicated, IAGP PMID:15834329 | implicated via orthology, IEA based on Enpp1 (Mmu)
